OTP (orthopedia homeobox)
Homo sapiens, ChEA3 tissue library, lymphatic

Content: genes co-expressed with the factor in samples of this tissue

Co-expressed genes (300):
POU3F1, RP11-415I12.2, TNFRSF8, RP11-428G5.1, TRAV9-2, COL6A4P1, MED15P7, NEK4P2, PRR23B, AF238380.8, TBX20, KLF18, NUP210P1, FFAR1, CXCL13, BMS1P19, CTD-2396E7.7, AKR1B1P6, AC009299.4, SLC9A3P2, MTCYBP21, USP17L15, RP11-58K22.2, PIGFP1, SLC25A20P1,
OR8D4, RP3-455H14.1, RP11-252A24.8, TRIM64C, OR11N1P, RP11-480O10.2, UTS2R, ATP5MFP3, AK4P5, RP11-570J4.2, SLC25A6P4, DNAJA4, SUMO1P1, KRTAP8-1, CNOT4P1, DUSP21, MTND3P6, IER5, IPMKP1, NEK4P3, RP5-1053E7.3, HNRNPA3P16, PGBD4P2, RPL36AP6, RP11-432M8.9,
COX6A1P3, CHCHD3P3, RP11-414H17.2, MTATP6P4, CYP2C59P, CTD-2587H24.1, SRRM4, HMGN2P24, RP11-521C20.1, ASIC1, OR6C7P, RP11-417D4.1, SMIM43, AC254952.1, RP11-74D3.2, HSPA6, LL22NC03-22A12.12, DUX4L29, RP11-313I2.10, NDUFAF4P2, FCAMR, NF1P7, NCOR1P3, MCUB, RP11-267D19.2,
ZNF735, HTR6, MTCO3P4, TAS1R3, IGKV1D-32, ACTG1P13, SSX13P, FAM231A, STK17A, RP11-216L13.21, DUX4L19, FGFR3P5, FOXN4, ADAM20P3, HTR3A, RP11-359P18.7, RP5-1119A7.11, RP11-751K21.1, RFC5P1, RP11-302F12.2, DPRXP5, FAM231C, KRT8P1, SLBP, CHORDC1,
DNAJB1, PNMA5, RP11-158I3.1, NAP1L2, IGHE, OR2A3P, PABPC1P8, HSPA1B, RP11-52M17.1, RP11-2C24.5, HSPD1P18, HSPE1P8, HSPA7, RP11-131O15.2, CBX3P4, PRR18, AF277315.13, FDCSP, HSPA1A, UBE2WP1, C19orf84, MTCO2P8, RP11-555H23.1, DUX4L46, RP4-740C4.5,
EIF4BP8, LIM2, IL31, MTCO3P28, ACTR2, DRD5P2, SNRPEP3, PLA2G2D, SNX29P2, NXT2, NUTF2P4, CICP20, AC098831.4, CALHM1, KRT18P3, RP11-754I20.1, PABPC1P13, BEND4, MLNR, RFPL4AP7, FANK1, HSPE1, KNOP1P5, MAP4K1, RSPH6A,
C16orf78, OR4Q1P, KNOP1P1, DNAJC5B, IGLVIVOR22-2, BATF, SNX29, MAGEB2, RP11-363G10.3, RP11-404K5.2, RP11-972L6.2, RP11-605F14.2, HDAC1, RP11-811I15.1, ALOXE3, RPSAP54, MAGEB1, RP11-119H12.5, KRTAP9-9, IGKV3-31, MTND4P2, RRP1B, IL22RA2, TCEAL5, RP11-1212A22.7,
AC005300.5, CCNQP1, LSM8, CGAS, RP11-446P9.1, FAM47DP, RP11-68E19.1, CTBP2P7, RP11-10F11.2, RP5-854E16.2, DUXAP3, HSPD1, TAF7, RP4-583P15.15, EIF4A3, GLT6D1, RP11-322E11.1, NKRF, RP5-1056L3.3, CAMKV, RPIA, COTL1, VAT1L, BFSP2, AC087499.7,
CNN2P10, MAGEA9, IGKV2OR2-2, RP11-16E18.1, TAL2, CACYBP, TCEA1, AC015922.5, RP11-272G22.2, IGLV10-67, IGLVVI-22-1, VOPP1, RP11-223J6.1, AP001187.11, CD40, CH507-254M2.5, PRR32, ACTRT3, RP11-641C17.1, RPS7, TUBB2B, CLDN23, RPL39, H2AB3, UBE2D2,
MAGEH1, CCNYL3, NSG1, CTAG2, CSK, RP11-247I13.3, RP11-734J24.1, PABIR2, PARN, STAG3, ELL2P1, HMGB3P22, OR52A5, ELK2BP, HSPB1, UBE2A, ATIC, BCRP6, RP11-325P15.2, ZCCHC12, GGT8P, RGS2, RP11-536P16.2, TMIE, BCAS2,
RP9, PRR25, PPP1R26P4, PRAMENP, FBXO33, RP11-91K8.4, NUGGC, WAS, CTD-2410N18.1, RP11-305L7.5, MRPL1, NPM1P30, AC092106.1, TRIM51CP, KCNK9, GRB2, PMAIP1, BAX, MSGN1, USP51, CNGA2, PACC1, PRAME, RPL36A, PSMC1P6,
RP5-934G17.6, CTLA4, RP4-673D20.6, EPOP, HSPH1, MEX3B, RP11-22B23.2, SETP1, FAM53A, EED, KRTAP10-5, DUX4L26, UQCRC2P1, RP3-445O10.1, USP17L11, SKAP2, ZBED10P, ATP1A3, ADAP1, RELL2, CCDC137, SAA3P, MRPL42P6, IGLJ5, MGAT3
